Disease: pigmented paravenous chorioretinal atrophy
Species: Drosophila melanogaster
Database: Alliance of Genome Resources disease annotations
Description: An eye disease characterized by the presence of bone corpuscle pigmentation in a paravenous distribution in the ocular fundus that has material basis in heterozygous mutation in the CRB1 gene on chromosome 1q31.3.
Identifier: DOID:0111541
Synonyms: PIGMENTED PARAVENOUS RETINOCHOROIDAL ATROPHY; PPCRA; PPRCA
Parent terms: is a autosomal dominant disease; is a retinal degeneration; is a Hereditary Eye Diseases
Evidence codes: IEA electronic annotation

Associated genes (1):
- crb (crumbs): implicated via orthology, IEA based on CRB1 (Hsa)
